Organism: Arabidopsis thaliana
Source: AGRIS AtRegNet

Confirmed direct targets, PMID 25533953 (1):
- IRX6 (COBRA-like extracellular glycosyl-phosphatidyl inositol-anchored protein family)

Transcription factor: ERF7 (AT3G20310)
